Compound: WAY-337370
Species: Homo sapiens
Database: Probes & Drugs

Targets (4):
- FBXO3 (F-box protein 3): biochemical pActivity 4.55
- RORC (RAR related orphan receptor C): biochemical pActivity 5.38
- SAE1 (SUMO1 activating enzyme subunit 1): biochemical pActivity 5.0
- UBA2 (ubiquitin like modifier activating enzyme 2): biochemical pActivity 5.0
